TGFBR2 human kinase ARCHS4 coexpression
Homo sapiens, Enrichr library ARCHS4 Kinases Coexp

Set type: genes whose expression correlates most with the named gene across public RNA-seq samples
Resource: http://amp.pharm.mssm.edu/archs4

Genes (299):
VSIR, CYBB, XPO6, LYVE1, ACTN1, PPP1R18, MAPKAPK2, NUCB1, SH3BP5L, TXNIP, MINK1, MCL1, PBXIP1, PXDC1, MPEG1, NIBAN2, PLEKHO2, SEPTIN9, ARHGAP27, EML3, CAPN2, ERAP1, NBL1, IGFBP4, HDLBP,
ADGRE5, EHD2, RBL2, H6PD, IL13RA1, LAMC1, BCL9L, HDAC7, TPM4, FLNA, LASP1, A2M, LMF2, TEP1, MYH9, WIPF1, EHBP1L1, PARP4, CKAP4, SNX33, TLR8, COL6A2, CALCOCO1, CLEC14A, CYB5R3,
WDTC1, HSPG2, TRAM2, SH3D19, IQGAP1, VWF, PTPRM, PIK3CD, ANKRD13A, CAV2, FMNL1, GAS6, PXN, RAPGEF1, ARHGAP45, ZDHHC18, ANXA6, TMEM127, ALOX5, ZBTB7B, CYTH1, PECAM1, PARVA, TRIM25, CDC50A,
PACSIN2, LAMP1, MXD4, DLC1, MYOF, PPP1R12C, MMP14, PICALM, MGAT1, CHST15, CCDC69, DYSF, ESYT2, JAK1, SRPX, PLXNB2, SH2B3, TNFRSF10B, DPYD, TAP2, CSF2RB, TIMP2, EPAS1, RASA3, ARHGAP31,
BCL6, PACS1, MOGS, STAT6, RPS6KA4, FLII, TCIRG1, CPPED1, KANK2, FN1, LAMB2, PEAR1, KHNYN, CD151, GASK1B, RAB43, CRTAP, SUN2, RPS6KA3, RRAS, LRP10, SDF4, LRRC32, FNDC3B, VASP,
FAM53B, TNFRSF1A, INF2, PLXND1, CEBPD, RNPEPL1, PDGFRB, TGFBR3, BTN3A3, TRIM8, TGFB1, CAV1, PTPRJ, CD93, ZYX, FOSL2, TGOLN2, ATP8B2, IGF2R, ITGB5, HEG1, PPP1R9B, ITPR3, FGL2, RIPOR1,
C1QTNF1, SPTBN1, ATP11B, FURIN, AHNAK, FBN1, PTPRB, EMP1, ANXA11, TRAPPC10, PNPLA6, TRANK1, JADE2, ANO6, ZDHHC7, ARHGAP30, HLA-B, CTSS, HLA-A, MXRA8, SNX18, IL4R, KLF13, CAST, ITGA5,
ENG, ADCY7, MLLT6, RETSAT, ADGRF5, SEC14L1, ARAP1, ZDHHC5, ARHGEF18, RBMS1, ADGRA2, ACVRL1, SZRD1, UPF1, ELK3, EFHD2, MBNL1, FZD4, SLC16A3, TFE3, FLI1, ACSL4, IL1R1, MAP3K11, ROBO4,
ATP2B4, IL17RA, CDH5, LAMA4, SSH2, ARHGDIA, PPM1M, GNAI2, LRP1, GRK2, PIEZO1, OSMR, ATP10A, RAB5C, MYO1C, PBX2, SHC1, SH3PXD2A, CRIM1, CTDSP2, PNPLA2, C1RL, NCF2, RXRA, TACC1,
SBNO2, ARHGEF1, KIAA0040, NDST1, GMIP, MVP, STK38, TAOK2, LAMB1, GIMAP8, MAN2B2, ARHGEF2, RRBP1, SKI, NT5E, CAVIN1, TNFSF12, MGAT4B, IL6ST, MMP2, ETS1, SLC38A10, JCAD, NID1, AOC3,
ZZEF1, TNS1, PHC2, TBC1D2B, HLA-E, RASSF3, ECE1, CYBRD1, FAM43A, ERGIC1, NIBAN1, TLR1, SLC6A6, MCAM, TNS3, APLP2, TLR4, UTRN, TMBIM1, MSN, COL6A1, CTDSP1, SMAD3, COL4A2, AKNA,
ITM2B, ATP11A, TGM2, PALM2AKAP2, ISY1-RAB43, SLC12A4, OS9, NOTCH2, MICAL2, LTBP2, MAP3K3, GBP2, ITGB1, NADK, TNS2, WDR81, ADD1, WDR1, SNED1, DNM2, GALNT10, MYO9B, BTN3A1, ABLIM3
